PMC9279158-41588 2022 1100 MOESM3 ESM.xlsx-Supplementary Table 8-REACTOME VEGF VEGFR KDR
Homo sapiens, Enrichr library Rummagene kinases

Study: PMC9279158
Set type: gene sets mined from supplementary tables of open-access papers
Resource: https://rummagene.com/

Genes (10):
FLT1 FLT4 KDR NRP1 NRP2 PDGFC VEGFA VEGFB VEGFC VEGFD
